GO term: negative regulation of renal phosphate excretion
Species: Homo sapiens
Database: Gene Ontology annotations
Description: Any process that stops, prevents or reduces the frequency, rate or extent of renal phosphate excretion.
Identifier: GO:1903403
Synonyms: down regulation of renal phosphate excretion; down regulation of renal phosphate ion excretion; down-regulation of renal phosphate excretion; down-regulation of renal phosphate ion excretion; downregulation of renal phosphate excretion; downregulation of renal phosphate ion excretion
Parent terms: is a negative regulation of multicellular organismal process; is a regulation of renal phosphate excretion
Regulates: negatively regulates renal phosphate excretion
Aspect: biological process
Evidence codes: IDA direct assay

Genes annotated directly (1):
- STC1 (stanniocalcin 1): involved in, IDA PMID:8700837
